Organism: Rattus norvegicus
Source: Alliance of Genome Resources disease annotations
Evidence codes: IEA electronic annotation

Associated genes (5):
- Grb10 (growth factor receptor bound protein 10): implicated via orthology, IEA based on Grb10 (Mmu)
- H19 (H19 imprinted maternally expressed transcript): implicated via orthology, IEA based on H19 (Hsa)
- Hmga2 (high mobility group AT-hook 2): implicated via orthology, IEA based on HMGA2 (Hsa), Hmga2 (Mmu)
- Igf2 (insulin-like growth factor 2): implicated via orthology, IEA based on IGF2 (Hsa)
- Plag1 (PLAG1 zinc finger): implicated via orthology, IEA based on PLAG1 (Hsa)

Disease: Silver-Russell syndrome
A physical disorder that is characterized by severe intrauterine growth retardation, poor postnatal growth, craniofacial features such as a triangular shaped face and a broad forehead, body asymmetry, and a variety of minor malformations.
Identifier: DOID:14681
Synonyms: RSS; Silver Russell dwarfism; SRS
Parent terms: is a chromosomal disease; is a physical disorder; is a syndrome; is a Multiple Abnormalities; is a Dwarfism; is a Craniofacial Abnormalities
